Organism: Homo sapiens
Source: ChEA3 tissue library, heart
Content: genes co-expressed with the factor in samples of this tissue

Co-expressed genes (300):
FBXO38, VPS26C, SPRYD4, POMT2, ZNF252P, INKA2, GTF2A2, C5AR1, JSRP1, TMEM209, ELK1, NUP42, BIN2, CTD-2521M24.4, AL353662.1, PPIL6, GIN1, TREML1, ACTG1P12, RP11-248E9.7, TPT1P9, CCDC12, RHCE, PANK2, CCDC87,
MPPE1, CTC-281F24.3, STAG3L2, NUDCD3, NFATC1, IFIT2, STK10, LAT, MECR, ADGRF1, WDR24, POLR3G, HADH, TMSB4XP4, RBM10, SLC35B1, STON2, WHAMMP3, MRPS16, ZNF789, SLC10A3, SLC24A3, RAB3D, MOB2, ZNF383,
PPP1R26P4, FAM117B, IRGQ, ALOX12, PARPBP, SCNM1, CWF19L1, ALOX5AP, FARSB, RGP1, TSPAN33, BMI1, SRP19, PCDHB1, TXNL4B, STMP1, SEPTIN7P2, ABHD1, PPHLN1, PTPN6, TNFAIP2, CAMTA2, TRIM47, CACTIN, DDI2,
HOMER2, C7orf25, FPR2, GMEB2, MALSU1, SLAMF6, CCHCR1, NPTXR, PPP1R1B, OSM, TTLL11, DAAM2, TAGAP, RGL4, EEF1E1, PTPRN2, BSN, GPR88, GP1BA, SLC10A6, NACAD, SYK, MCHR1, NMUR2, TESK2,
KXD1, DRC1, CYP4F22, SORCS2, CALHM4, AC018442.1, HSPA8P5, OR5M7P, RP11-359P18.7, OR2T3, RP11-146F11.3, SYCN, DBX1, FAM170A, GPR32, KRT8P21, HDGFL1, MUCL1, OR2T34, VN1R64P, SLC25A1P1, KRT8P37, KRT8P34, KRT8P13, OR10G9,
COL6A5, WDR87, MARK2P17, AC009120.8, KRT83, GLRA4, RP11-209D20.2, RP11-510M2.4, GOLM2P1, FEN1P1, RPL23AP75, AGPAT3, RP11-482L11.1, SLC35E2A, RP11-578F21.4, FKBP1C, ADAMTS7P3, KRT8P42, KRT8P50, ESPNL, WNT4, ZNF584, FAM186B, TRPV3, ROCK1P1,
AMER2, MIA2, RP11-334L9.1, TRPM8, RP4-673D20.3, SH2D4B, ELMOD1, RGSL1, FAM227B, DNM3, ZNF177, RP11-713H12.2, RTN4RL2, TTLL10, NWD1, ADAMTS17, OPRK1, EYA3, IKZF3, HOXA11, SLC7A4, BANK1, CHRNB2, TRPM4, TTC7B,
ZNF239, RBP5, SPATA33, SLC6A20, SEC14L4, MYD88, CTNNA2, CERT1, HTN1, ANK1, FSD1, STX11, MAX, SNX20, TLCD3B, RPH3AL, IDH3B, PACC1, RPSAP52, F2, CSK, HERC2P9, EPHB6, NFKBID, SLC25A38,
WRNIP1, SUN1, DPY19L2P3, VKORC1L1, PRKCD, KLF3, CYP27C1, DNALI1, CUX1, CHTF8, HCLS1, ACYP2, S100A8, SLC13A3, DAPK3, KBTBD6, ELFN1, CFAP69, SCRN3, LBX2, SLC14A2, DHRS2, RSAD2, NANOG, CFI,
ZNF596, FOXD1, ZNF414, CIZ1, SLC25A25, ZNF513, ZNF350, STIM1, TMEM218, STPG1, STK31, RSKR, RNF169, PIAS1, PABPC5, NOL3, WDFY4, FIGNL2, LRAT, SLC35D4, TMUB1, MAD2L1, MRPS5, IRX3, ZNF384,
CUX2, MED19, KEAP1, OSBP2, THSD1, FAIM2, PPP1R13B, EVC2, QTRT2, GLB1L3, H2AC6, PKD1P6, EPN1, TSSC2, LRRC8C, GRID2, GABARAPL2, CLEC16A, ZMIZ2, CYP4F29P, TRAPPC4, SALL4P5, ZNF506, APBA1, OSBPL10,
WBP2, DNAJB14, VMA12, NIF3L1, RIC3, ZNF112, H4C1, MC1R, MLLT3, SLC9A6, CHST14, TXNDC12, CEP128, FLYWCH1, OLA1P3, PRMT2IP, LPAL2, WDR72, EXOC4, NECTIN3, EDC4, DIP2A, MKNK1, MAPK13, RNF19B

Transcription factor: RXRA (retinoid X receptor alpha)
